TG(22:5(7Z,10Z,13Z,16Z,19Z)/16:0/22:5(7Z,10Z,13Z,16Z,19Z))[iso3]
Homo sapiens, Harmonizome dataset HMDB Metabolites of Enzymes

Link: http://www.hmdb.ca/metabolites/HMDB10542
Set type: metabolite
Association: protein-metabolite associations by manual literature curation
Measurement: association by literature curation

Genes (26):
PLB1 PNLIP MOGAT1 CES1 PNLIPRP3 P4HB MTTP PNPLA4 PLIN4 LIPF PNPLA3 PNLIPRP2 DGAT2 LIPC CEL MGLL LPL LIPE GPAT3 APOC2 PNLIPRP1 PNPLA2 MOGAT2 DGAT1 MOGAT3
LIPG
